# WW domain binding

Organism: Rattus norvegicus
Source: Gene Ontology annotations
Aspect: molecular function
Evidence codes: IDA direct assay; IEA electronic annotation; IPI physical interaction; ISO sequence orthology; ISS sequence or structural similarity

Binding to a WW domain of a protein, a small module composed of 40 amino acids and plays a role in mediating protein-protein interactions via proline-rich regions.

Genes annotated directly (6):
- Dnm2 (dynamin 2): enables, IPI with Pqbp1 PMID:23994472
- Scnn1g (sodium channel epithelial 1 subunit gamma): enables, IPI with Nedd4 PMID:8665844; IEA; ISO
- Scnn1b (sodium channel epithelial 1 subunit beta): enables, IPI with Nedd4 PMID:8665844; IDA PMID:9923703; IEA; ISO
- Litaf (lipopolysaccharide-induced TNF factor): enables, ISS; ISO
- Rapgef2 (Rap guanine nucleotide exchange factor 2): enables, ISS; ISO
- Scnn1a (sodium channel epithelial 1 subunit alpha): enables, IPI with Nedd4 PMID:8665844; IEA; ISO

Genes annotated directly: enables, IEA; ISO (10):
- Enah (ENAH, actin regulator)
- Pmepa1 (prostate transmembrane protein, androgen induced 1)
- Prrg4 (proline rich and Gla domain 4)
- Dazap2 (DAZ associated protein 2)
- Traf4 (Tnf receptor associated factor 4)
- Trex1 (three prime repair exonuclease 1)
- Entrep3 (endosomal transmembrane epsin interactor 3)
- Tp63 (tumor protein p63)
- Kif20b (kinesin family member 20B)
- Wbp1 (WW domain binding protein 1)

Genes annotated directly: enables, ISO (9):
Tceal9, Shisa5, Ndfip2, Cdc25c, Wbp11, Ndfip1, Tnk2, Nfe2, Pparg

Identifier: GO:0050699
Parent terms: is a protein domain specific binding
